Organism: Homo sapiens
Source: Gene Ontology annotations
Aspect: biological process
Evidence codes: IMP mutant phenotype

Genes annotated directly (1):
- ARPIN (actin related protein 2/3 complex inhibitor): involved in, IMP PMID:24132237

GO term: directional locomotion
Self-propelled movement of a cell or organism from one location to another along an axis.
Identifier: GO:0033058
Parent terms: is a locomotion
